# SLC25A53

Organism: Homo sapiens
Source: miEAA, miRTarBase mature

microRNAs (22):
- hsa-miR-940
- hsa-miR-5690
- hsa-miR-665
- hsa-miR-6884-5p
- hsa-miR-7160-5p
- hsa-miR-6512-3p
- hsa-miR-6746-5p
- hsa-miR-3929
- hsa-miR-4267
- hsa-miR-3614-5p
- hsa-miR-6771-5p
- hsa-miR-34b-3p
- hsa-miR-4478
- hsa-miR-6893-5p
- hsa-miR-6720-5p
- hsa-miR-1827
- hsa-miR-4768-3p
- hsa-miR-6500-3p
- hsa-miR-4722-5p
- hsa-miR-6808-5p
- hsa-miR-485-5p
- hsa-miR-4649-3p
